# endosome to lysosome transport via multivesicular body sorting pathway

Organism: Macaca mulatta
Source: Gene Ontology annotations
Aspect: biological process
Evidence codes: IBA biological aspect of ancestor; IEA electronic annotation

The directed movement of substances from endosomes to lysosomes by a pathway in which molecules are sorted into multivesicular bodies, which then fuse with the lysosome.

Genes annotated directly (1):
- MVB12A (multivesicular body subunit 12A): involved in, IBA

Genes annotated directly: involved in, IEA (5):
LYST, SNX32, UBXN6, VCP, VPS4B

Further genes annotated to more specific terms (1):
RUFY4

Identifier: GO:0032510
Synonyms: endosome to lysosome transport via MVB sorting pathway
Parent terms: is a endosome to lysosome transport; is a endosome transport via multivesicular body sorting pathway
Child terms with annotated genes: multivesicular body-lysosome fusion (1)
